Organism: Pseudomonas aeruginosa PAO1
Source: Gene Ontology annotations
Aspect: molecular function
Evidence codes: IBA biological aspect of ancestor; IEA electronic annotation

Genes annotated directly (1):
- ileS: enables, IEA; IBA

GO term: isoleucine-tRNA ligase activity
Catalysis of the reaction: L-isoleucine + ATP + tRNA(Ile) = L-isoleucyl-tRNA(Ile) + AMP + diphosphate + 2 H+.
Identifier: GO:0004822
Synonyms: isoleucyl-tRNA synthetase activity
Parent terms: is a aminoacyl-tRNA ligase activity
